# GO0016758 transferase activity transferring hexosyl groups

Organism: Mus musculus
Source: miEAA, miRWalk GO mature

microRNAs (13):
mmu-miR-9-5p, mmu-miR-7b-5p, mmu-miR-758-3p, mmu-miR-541-5p, mmu-miR-340-5p, mmu-miR-26a-5p, mmu-miR-362-5p, mmu-miR-17-5p, mmu-miR-24-3p, mmu-miR-297a-5p, mmu-miR-223-3p, mmu-miR-324-3p, mmu-miR-15a-5p
